Basilar dendrite
Homo sapiens, Enrichr library Jensen COMPARTMENTS

Set type: proteins located in a subcellular compartment
Resource: http://compartments.jensenlab.org/

Genes (26):
ANLN AP1M2 AP2M1 CALB1 CALB2 CALR CCL27 CDC42EP3 CDC42EP4 CHAT CNR1 CXCL10 DLG4 GRIK1 IFI30 KDR MARCHF7 NRGN PAFAH1B1 PVALB REG1A SEPTIN2 SEPTIN6 SEPTIN7 SYNPO
TMEM245
